# Bietti crystalline corneoretinal dystrophy

Organism: Rattus norvegicus
Source: Alliance of Genome Resources disease annotations
Evidence codes: IEA electronic annotation

A retinal degeneration that is characterized by crystals in the cornea, shiny deposits on the retina and progressive atrophy of the retina, choriocapillaris and choroid, has material basis in autosomal recessive inheritance of homozygous or compound heterozygous mutation in the CYP4V2 gene on chromosome 4q35.

Associated genes (1):
- Cyp4v3 (cytochrome P450, family 4, subfamily v, polypeptide 3): implicated via orthology, IEA based on CYP4V2 (Hsa), Cyp4v3 (Mmu), cyp-31A2 (Cel), cyp-31A3 (Cel)

Identifier: DOID:0050664
Synonyms: BCD; Bietti's crystalline corneoretinal dystrophy; Bietti's crystalline dystrophy; Bietti Crystalline Dystrophy; Bietti Crystalline Retinopathy; Bietti tapetoretinal degeneration with marginal corneal dystrophy
Parent terms: is a corneal dystrophy; is a retinal disease; is a retinal degeneration
